Organism: Saccharomyces cerevisiae S288C
Source: Gene Ontology annotations
Aspect: biological process
Evidence codes: IBA biological aspect of ancestor; IDA direct assay; IEA electronic annotation; IMP mutant phenotype; RCA reviewed computational analysis

Genes annotated directly (8):
- SLC1 (1-acylglycerol-3-phosphate O-acyltransferase SLC1): involved in, IBA; RCA
- ICT1 (lysophosphatidic acid acyltransferase ICT1): involved in, IMP PMID:18252723; IBA
- SPO14 (phospholipase D): involved in, IEA
- AYR1 (acylglycerone-phosphate reductase): involved in, IMP PMID:10617610; IBA; RCA
- ECM18 (alpha/beta hydrolase family protein): involved in, IBA
- MLG1 (putative acyltransferase): involved in, IDA PMID:38297966
- CLD1 (carboxylic ester hydrolase): involved in, IBA
- DGK1 (diacylglycerol kinase): involved in, IMP PMID:18458075; IDA PMID:18458076; IBA

Genes annotated directly: involved in, RCA (4):
- GPD1 (glycerol-3-phosphate dehydrogenase (NAD(+)) GPD1)
- GPD2 (glycerol-3-phosphate dehydrogenase (NAD(+)) GPD2)
- GPT2 (bifunctional glycerol-3-phosphate/glycerone-phosphate O-acyltransferase GPT2)
- SCT1 (bifunctional glycerol-3-phosphate/glycerone-phosphate O-acyltransferase SCT1)

GO term: phosphatidic acid biosynthetic process
The chemical reactions and pathways resulting in the formation of phosphatidic acid, any derivative of glycerol phosphate in which both the remaining hydroxyl groups of the glycerol moiety are esterified with fatty acids.
Identifier: GO:0006654
Synonyms: phosphatidate biosynthesis; phosphatidic acid anabolism; phosphatidic acid biosynthesis; phosphatidic acid formation; phosphatidic acid synthesis
Parent terms: is a phosphatidic acid metabolic process; is a glycerophospholipid biosynthetic process
